# Congenital pontocerebellar hypoplasia

Organism: Homo sapiens
Source: Enrichr library DisGeNET
Set type: genes associated with a disease
Resource: https://www.disgenet.org

Genes (16):
AKT1, AMPD2, CASK, CHMP1A, CLAM, EXOSC3, PCLO, RARS1, RARS2, SLC25A46, TBC1D23, TOE1, TRIP13, TSEN34, TSEN54, VRK1
